Organism: Schizosaccharomyces pombe
Source: Gene Ontology annotations
Aspect: biological process
Evidence codes: IMP mutant phenotype

Genes annotated directly (3):
- tpz1 (telomere-protecting protein): involved in, IMP PMID:27253066
- est1 (telomerase regulator Est1): involved in, IMP PMID:27253066
- ccq1 (shelterin complex HEAT repeat subunit Ccq1): involved in, IMP PMID:27253066

GO term: telomere-telomerase complex assembly
The aggregation, arrangement and bonding together of a set of components to form a telomere-telomerase complex.
Identifier: GO:1905324
Synonyms: telomere-telomerase complex formation
Parent terms: is a protein-DNA complex assembly; part of telomere organization
